Set: SLR25-kidney
Species: Homo sapiens
Database: Enrichr library Achilles fitness
Set type: genes whose shRNA knockdown changes the fitness of a cancer cell line more than in other lines
Resource: http://www.broadinstitute.org/achilles

Fitness increased (69):
RASGEF1C, MAP2K3, DCLRE1B, OR5M1, ACCS, CD274, UTP4, PSMB6, HYAL1, PARP10, MRM3, SLC4A8, PSMB7, CHD1, CLSTN2, HNRNPA1, STK35, EEF1A1, HYLS1, GCLC, EIF2B2, PKD2L1, ATXN10, CYP11B2, THBS1,
CBX2, CACNB4, IDH3B, COQ8A, SCAP, KCTD10, EIF5A, SMARCA4, MYL4, HNRNPA1P10, CCT5, SPOCK1, SUPT6H, RDH8, ZNF420, BRCC3, MATR3, PSMC4, RNPS1, PSME1, PLXNB1, CHFR, CPE, MXD4, TOMM40,
CCT6A, EFHC1, INHBB, MTMR14, DHX38, INSM2, RNF138, MICU2, EIF5AL1, MBD1, MYEF2, EML2, DPP6, EPHB1, INHBA, DHX9, PLCZ1, KCNK10, SLC30A7

Fitness decreased (73):
- ADAR (adenosine deaminase RNA specific)
- AHCYL1 (adenosylhomocysteinase like 1)
- ATP6V1B2 (ATPase H+ transporting V1 subunit B2)
- BCL2L1 (BCL2 like 1)
- CD320 (CD320 molecule)
- CD72 (CD72 molecule)
- CDH3 (cadherin 3)
- CFD (complement factor D)
- CHD2 (chromodomain helicase DNA binding protein 2)
- COPA (coat protein complex I subunit alpha)
- CPN1 (carboxypeptidase N subunit 1)
- DCTN4 (dynactin subunit 4)
- DDX19B (DEAD-box helicase 19B)
- DGKQ (diacylglycerol kinase theta)
- DNAI7 (dynein axonemal intermediate chain 7)
- ELL (elongation factor for RNA polymerase II)
- ENPP2 (ectonucleotide pyrophosphatase/phosphodiesterase 2)
- ENSA (endosulfine alpha)
- FBXO9 (F-box protein 9)
- FOXP2 (forkhead box P2)
- GPR143 (G protein-coupled receptor 143)
- H3C11 (H3 clustered histone 11)
- HECTD1 (HECT domain E3 ubiquitin protein ligase 1)
- HLA-DPA1 (major histocompatibility complex, class II, DP alpha 1)
- ILK (integrin linked kinase)
- IMPDH2 (inosine monophosphate dehydrogenase 2)
- KLK4 (kallikrein related peptidase 4)
- MCM3 (minichromosome maintenance complex component 3)
- MED1 (mediator complex subunit 1)
- MICU1 (mitochondrial calcium uptake 1)
- MUC7 (mucin 7, secreted)
- MXRA5 (matrix remodeling associated 5)
- NDUFB7 (NADH:ubiquinone oxidoreductase subunit B7)
- NME5 (NME/NM23 family member 5)
- NUP54 (nucleoporin 54)
- OGT (O-linked N-acetylglucosamine (GlcNAc) transferase)
- ONECUT1 (one cut homeobox 1)
- P3H2 (prolyl 3-hydroxylase 2)
- PDCD1 (programmed cell death 1)
- PEBP4 (phosphatidylethanolamine binding protein 4)
- PGD (phosphogluconate dehydrogenase)
- POLE (DNA polymerase epsilon, catalytic subunit)
- POLE2 (DNA polymerase epsilon 2, accessory subunit)
- PON2 (paraoxonase 2)
- POU5F1 (POU class 5 homeobox 1)
- POU5F1B (POU class 5 homeobox 1B)
- PPFIA3 (PPFI scaffold protein A3)
- PRDM10 (PR/SET domain 10)
- PRDX1 (peroxiredoxin 1)
- PRDX6 (peroxiredoxin 6)
- PTP4A2 (protein tyrosine phosphatase 4A2)
- RAB36 (RAB36, member RAS oncogene family)
- RAD17 (RAD17 checkpoint clamp loader component)
- RARS2 (arginyl-tRNA synthetase 2, mitochondrial)
- RICTOR (RPTOR independent companion of MTOR complex 2)
- RNF113A (ring finger protein 113A)
- RRM2 (ribonucleotide reductase regulatory subunit M2)
- SCN11A (sodium voltage-gated channel alpha subunit 11)
- SENP3 (SUMO specific peptidase 3)
- SYCP2L (synaptonemal complex protein 2 like)
- TAS2R5 (taste 2 receptor member 5)
- TCF3 (transcription factor 3)
- TFRC (transferrin receptor)
- TPO (thyroid peroxidase)
- TXN (thioredoxin)
- UBR5 (ubiquitin protein ligase E3 component n-recognin 5)
- VPS28 (VPS28 subunit of ESCRT-I)
- WWTR1 (WW domain containing transcription regulator 1)
- YES1 (YES proto-oncogene 1, Src family tyrosine kinase)
- ZFP64 (ZFP64 zinc finger protein)
- ZIM2 (zinc finger imprinted 2)
- ZNF236 (zinc finger protein 236)
- ZP2 (zona pellucida glycoprotein 2)
